Organism: Mus musculus
Source: Enrichr library miRTarBase 2017
Set type: experimentally supported targets of a microRNA
Resource: http://mirtarbase.mbc.nctu.edu.tw/

Genes (435):
Aacs, Aak1, Aatk, Abhd4, Abhd5, Abhd8, Acaa2, Acp6, Actc1, Adam17, Adat1, Adgra2, Adipor2, Adss1, Ahr, Amotl1, Anxa4, Anxa5, Ap3s2, Apba3, Arfip1, Arhgef1, Arhgef10l, Arl5c, Arpc1b,
Arpc3, Arv1, Ascc2, Asph, Atat1, Atp6v0e, Atp6v0e2, Atp7a, Atxn1, Axin2, B3gnt5, B4galt1, Bccip, Bckdha, Bdnf, Bicd2, Brip1, C14ORF37, C20ORF27, Capn6, Ca3, Cav1, Cbln1, Cbr3, Cc2d1b,
Ccdc86, Ccna2, Ccnb1ip1, Ccnd2, Cd151, Cd164, Cd320, Cd59a, Cdc14b, Cdc42, Cdc42ep3, Cdc42ep4, Cdh1, Cebpa, Cep131, Cep97, Cerk, Cers2, Chek1, Chlsn, Cldn2, Cldn6, Cln8, Cmtm6, Cnih3,
Cnot4, Cnot6, Cntn2, Cntnap2, Coa5, Col18a1, Col4a1, Coro1a, Cplx1, Crat, Csnk1g1, Ctdsp1, Ctdsp2, Ctnnd1, Cul4b, Cxcl12, Cyrib, Dab2, Dcaf7, Dcbld1, Dclk1, Dcx, Ddc, Dennd6b, Dhfr,
Dhrs1, Dipk1c, Dlk1, Dlx2, Dlx5, Dmrta2, Dnai1, Dnm2, Dnmt3b, Dpp6, Drd3, Dtna, Dtx2, Dusp4, Dync2i2, Dyrk2, E2f1, Ebna1bp2, Eci1, Eefsec, Elavl3, Elovl1, Emb, Entpd7, Ephx2,
Erg28, Eri1, Evi5, Eya3, Fadd, Fads2, Faf1, Faim, Fam110d, Fam181b, Fat4, Fbn1, Fbxo36, Fcho2, Fhdc1, Fign, Flnb, Flot2, Fmnl3, Foxa2, Frmd8, Fry, Fsd1, Fst, Fuca1,
Rufy3, Fzd10, Gata6, Gga2, Ggct, Ginm1, Glipr2, Gm2a, Gmcl1, Gnaq, Gnb5, Golt1b, Gpd2, Gpr21, Gpr85, Gria2, Gsta3, Gstk1, Hadhb, Haghl, Hebp2, Higd2a, Hipk3, Hira, Hmgxb4,
Hspbap1, Icam1, Ifrd2, Imp3, Ints9, Iqgap1, Irx3, Itga3, Itgb1, Itpr3, Jag1, Jpt1, Kcnab2, Kcnh2, Kif5c, Klf13, Klf5, Klhl15, Klhl21, Lamc1, Ldlrap1, Leprotl1, Lhx5, Lig3, Litaf,
Lox, Lrrn2, Man1b1, Map2k3, Map3k3, Mapk14, Ebf3, Marchf9, Mboat1, Mcf2l, Mdk, Med20, Mfsd1, Mgrn1, Mkx, Mmd, Mogs, Pfn2, Mpv17l2, Mpzl2, Msantd4, Mtcl2, Mtmr10, Mtpn, Mtr,
Mvd, Myadm, Myd88, Myh9, Myl4, Myl9, Myo10, Myo1d, Ndufa13, Nek9, Neurl1b, Neurog2, Nfic, Nfkb1, Nme4, Notch3, Nr3c2, Nrep, Nsd2, Nsdhl, Nsmf, Nsun4, Nuak1, Nudt19, Nup107,
Obsl1, Ogfod3, Ogfrl1, Palld, Palmd, Pbx3, Pcdh1, Pcdhb15, Pdlim7, Pdpk1, Pea15a, Peli1, Pemt, Pgbd1, Pgrmc1, Phox2a, Pik3r3, Pim1, Pip4k2b, Pip4k2c, Pkdcc, Plcg2, Plekhf2, Plod2, Plod3,
Pml, Pnpla2, Poglut1, Ppara, Ppm1f, Ppp1ca, Ppp1r15a, Ppp1r1a, Prokr1, Prox1, Prtg, Pskh1, Psmc3ip, Ptbp1, Ptbp2, Ptn, Ptpn12, Ptpn14, Pus10, Pus3, Rab11a, Rab1a, Rab34, Rabl2, Rac1,
Rad9a, Rai14, Rasgrp3, Raver2, Rbms1, Reep1, Reep3, Rela, Rgma, Rhoa, Rhog, Rhot2, Rhpn2, Ripk1, Rnf214, Rragb, Rras, Rsph1, Rsu1, Rtn4rl1, S100a10, S100a6, Sall3, Samd5, Scarb1,
Scd1, Sdc4, Sdf2l1, Sema3a, Septin10, Septin6, Serpinb6a, Sft2d2, Sp5, Sgk1, Sgms1, Spp1, Skp2, Slc33a1, Slc35a4, Slc35g1, Slc38a12, Slc38a6, Slc40a1, Slc44a2, Slc4a7, Slc7a11, Slc7a14, Slc7a6, Slc9a7,
Smad5, Smap1, Smarcb1, Smc2, Snta1, Snx24, Socs2, Sox9, Sp4, Sp8, Spag9, Srebf2, Srf, Srr, Ssbp2, Stambp, Stat3, Stbd1, Stk10, Stom, Stx2, Suclg2, Svil, Svop, Sycp1,
Sypl1, Sypl2, Syt9, Tcf3, Tcf7l2, Tfap2d, Thop1, Timm9, Timp3, Tjp2, Tln1, Tlr2, Tmed1, Tmem100, Tmod3, Tnfrsf19, Tnks2, Tns3, Tollip, Tom1l1, Tor1b, Tor3a, Tpd52l2, Traf6, Trerf1,
Trmt6, Tsku, Tst, Tulp3, Ube2q2, Upp1, Uqcc5, Usp3, Utf1, Vamp3, Vamp4, Vat1, Vmac, Vps37d, Vstm2a, Vstm2b, Vstm2l, Wt1, Wtip, Xrcc6, Ydjc, Ypel1, Ypel5, Zbtb18, Zbtb5,
Zc3hav1l, Zcchc18, Zcchc24, Zdhhc5, Zfp3, Zfp30, Zfp46, Zfp536, Zfp704, ZNF317

Gene list: mmu-miR-124-3p
